Organism: Homo sapiens
Source: Gene Ontology annotations
Aspect: biological process
Evidence codes: IDA direct assay

Genes annotated directly (1):
- ANGPT2 (angiopoietin 2): involved in, IDA (results in movement of blood vessel endothelial cell) PMID:9660821

GO term: negative regulation of positive chemotaxis
Any process that stops, prevents, or reduces the frequency, rate or extent of the directed movement of a motile cell or organism towards a higher concentration in a concentration gradient of a specific chemical.
Identifier: GO:0050928
Synonyms: down regulation of positive chemotaxis; down-regulation of positive chemotaxis; downregulation of positive chemotaxis
Parent terms: is a negative regulation of chemotaxis; is a regulation of positive chemotaxis
Regulates: negatively regulates positive chemotaxis
